ghrelin secreting cell
Danio rerio, ZFIN single-gene phenotypes, by affected structure or process

A cell that secretes ghrelin, the peptide hormone that stimulates hunger.

Identifier: ZFA:0005599
Parent terms: is a peptide hormone secreting cell
Child terms with annotated genes: pancreatic epsilon cell (3)
Aspect: zebrafish anatomy

Genes whose perturbation gives this phenotype (1):
- pax4 (paired box 4): (increased amount) WT + MO1-pax4 ZDB-PUB-121220-40

Further genes annotated to more specific terms (2):
pax6b, tm4sf4
